Organism: Homo sapiens
Source: miEAA, miRTarBase mature

microRNAs (9):
- hsa-miR-138-1-3p
- hsa-miR-192-5p
- hsa-miR-215-5p
- hsa-miR-24-3p
- hsa-miR-26b-5p
- hsa-miR-30a-5p
- hsa-miR-374a-3p
- hsa-miR-8063
- hsa-miR-92a-3p

microRNA set: DTL
